Organism: Drosophila melanogaster
Source: FlyEnrichr library GO Biological Process 2018
Set type: genes annotated to a Gene Ontology biological process

Genes (10):
N vimar Atx2 grim cd cn Dop1R2 v fwe TER94

Set: positive regulation of neuron death (GO:1901216)
